# LAMP5+ KCNG3+ Layer 2 Glutamatergic Neuron CL0000679

Organism: Homo sapiens
Source: Enrichr library Azimuth Cell Types 2021
Set type: marker genes of a cell type
Resource: https://azimuth.hubmapconsortium.org/

Genes (10):
ADRA1A, GRM1, KCNG3, LAMP5, LINGO2, PALMD, PARD3, SEMA3C, SPON1, TMEM196
